Organism: Mus musculus
Source: TFLink, small-scale evidence

Targets (6):
- Itga2b (integrin alpha 2b): inferred by curator [TRRUST]; PMID 29087512, 12356738
- Gata3 (GATA binding protein 3): chromatin immunoprecipitation assay, inferred by curator [GTRD, TRRUST]; PMID 11971000, 29087512, 27924024
- Ms4a2 (membrane-spanning 4-domains, subfamily A, member 2): inferred by curator [TRRUST]; PMID 29087512, 16522818
- Ms4a1 (membrane-spanning 4-domains, subfamily A, member 1): inferred by curator [TRRUST]; PMID 29087512, 16522818
- Fcer1g (Fc receptor, IgE, high affinity I, gamma polypeptide): inferred by curator [TRRUST]; PMID 29087512, 16522818
- Hamp (hepcidin antimicrobial peptide): inferred by curator [TRRUST]; PMID 24179092, 29087512

Transcription factor: Zfpm1 (zinc finger protein, multitype 1)
